Disease: spondyloepimetaphyseal dysplasia with joint laxity type 1
Species: Caenorhabditis elegans
Database: Alliance of Genome Resources disease annotations
Description: A spondyloepimetaphyseal dysplasia with joint laxity characterized by vertebral abnormalities and ligamentous laxity that result in spinal misalignment and progressive severe kyphoscoliosis, thoracic asymmetry, and respiratory compromise that has material basis in homozygous or compound heterozygous mutation in the B3GALT6 gene on chromosome 1p36.33.
Identifier: DOID:0112198
Synonyms: SEMDJL1; spondyloepimetaphyseal dysplasia with joint laxity type 1, with or without fractures
Parent terms: is a autosomal recessive disease; is a spondyloepimetaphyseal dysplasia with joint laxity
Evidence codes: IEA electronic annotation

Associated genes (1):
- sqv-2 (Beta-1,3-galactosyltransferase sqv-2): implicated via orthology, IEA based on B3GALT6 (Hsa)
